Disease: bronchiolitis obliterans
Species: Homo sapiens
Database: Alliance of Genome Resources disease annotations
Description: A obstructive lung disease involving obstruction of the bronchioles due to inflammation and fibrosis which occurs as a complication of various lung conditions or physiological insults.
Identifier: DOID:2799
Synonyms: bronchiolitis exudativa; bronchiolitis fibrosa obliterans; Constrictive Bronchiolitides; Constrictive Bronchiolitis; Exudative Bronchiolitides; Exudative Bronchiolitis
Parent terms: is a bronchiolitis; is a interstitial lung disease
Child terms with annotated genes: Organizing Pneumonia (2)
Evidence codes: IAGP association of genotype and phenotype; IEA electronic annotation; IEP expression pattern; IMP mutant phenotype

Associated genes (26):
- NOS2 (nitric oxide synthase 2): marker, IEP PMID:11112135
- CXCL11 (C-X-C motif chemokine ligand 11): marker, IEP PMID:12097412
- IL13 (interleukin 13): marker, IEP PMID:17182591
- ACE (angiotensin I converting enzyme): implicated via orthology, IEA based on Ace (Rno)
- CD86 (CD86 molecule): implicated via orthology, IEA based on Cd86 (Rno)
- NOD2 (nucleotide binding oligomerization domain containing 2): implicated, IAGP PMID:18158963
- TLR9 (toll like receptor 9): implicated, IAGP PMID:20227302
- CXCL10 (C-X-C motif chemokine ligand 10): marker, IEP PMID:12097412
- MMP9 (matrix metallopeptidase 9): marker, IEP PMID:20417130
- EDN1 (endothelin 1): implicated, IMP PMID:9595474
- NOS3 (nitric oxide synthase 3): marker via orthology, IEA based on Nos3 (Rno)
- CCL7 (C-C motif chemokine ligand 7): marker via orthology, IEA based on Ccl7 (Rno)
- MBL2 (mannose binding lectin 2): implicated, IAGP PMID:19104434
- CCL2 (C-C motif chemokine ligand 2): implicated via orthology, IEA based on Ccl2 (Rno)
- SCGB1A1 (secretoglobin family 1A member 1): marker, IEP PMID:11981419
- FOXP3 (forkhead box P3): marker via orthology, IEA based on Foxp3 (Rno)
- CSF2 (colony stimulating factor 2): marker via orthology, IEA based on Csf2 (Rno)
- CCL22 (C-C motif chemokine ligand 22): marker, IEP PMID:20628341
- CCL17 (C-C motif chemokine ligand 17): marker, IEP PMID:18785972
- CCL5 (C-C motif chemokine ligand 5): marker via orthology, IEA based on Ccl5 (Rno)
- CXCL9 (C-X-C motif chemokine ligand 9): marker, IEP PMID:12097412
- IL4 (interleukin 4): marker via orthology, IEA based on Il4 (Rno)
- MUC1 (mucin 1, cell surface associated): marker, IEP PMID:16969297
- GZMB (granzyme B): marker, IEP PMID:19737140
- IL1RN (interleukin 1 receptor antagonist): marker, IEP PMID:11889437
- SFTPD (surfactant protein D): marker, IEP PMID:18347569

Further genes annotated to more specific terms (2):
- TNFRSF1A (TNF receptor superfamily member 1A)
- TNFRSF1B (TNF receptor superfamily member 1B)
